Organism: Rattus norvegicus
Source: Alliance of Genome Resources disease annotations
Evidence codes: IEA electronic annotation

Associated genes (1):
- Tmem67 (transmembrane protein 67): implicated via orthology, IEA based on TMEM67 (Hsa)

Disease: nephronophthisis 11
A nephronophthisis that has material basis in homozygous or compound heterozygous mutation in the TMEM67 gene on chromosome 8q22.1.
Identifier: DOID:0111118
Synonyms: NPHP11
Parent terms: is a nephronophthisis
